COMPOUND E22 [PMID: 31298542]
Homo sapiens, DGIdb

Targets (6):
- RPS6KA1 (ribosomal protein S6 kinase A1): inhibitor; GuideToPharmacology
- AKT1 (AKT serine/threonine kinase 1): inhibitor; GuideToPharmacology
- AKT3 (AKT serine/threonine kinase 3): inhibitor; GuideToPharmacology
- ROCK1 (Rho associated coiled-coil containing protein kinase 1): inhibitor; GuideToPharmacology
- RPS6KB1 (ribosomal protein S6 kinase B1): inhibitor; GuideToPharmacology
- AKT2 (AKT serine/threonine kinase 2): inhibitor; GuideToPharmacology
